# rhombomere development

Organism: Homo sapiens
Source: Harmonizome dataset GO Biological Process Annotations 2015
Set type: biological process

The process whose specific outcome is the progression of the rhombomere over time, from its formation to the mature structure. Rhombomeres are transverse segments of the developing rhombencephalon. Rhombomeres are lineage restricted, express different genes from one another, and adopt different developmental fates. (Gene Ontology, GO_0021546)

Genes (7):
- GBX2 (gastrulation brain homeobox 2)
- HOXB2 (homeobox B2)
- MAFB (MAF bZIP transcription factor B)
- HOXA2 (homeobox A2)
- HOXB3 (homeobox B3)
- HOXB1 (homeobox B1)
- HOXA1 (homeobox A1)

Link: http://amigo.geneontology.org/amigo/term/GO:0021546
